Set: Selegiline
Species: Homo sapiens
Database: Harmonizome dataset HMDB Metabolites of Enzymes
Link: http://www.hmdb.ca/metabolites/HMDB15171
Set type: metabolite
Association: protein-metabolite associations by manual literature curation
Measurement: association by literature curation

Genes (12):
CYP1A2, CYP2C8, CYP2B6, CYP2C19, MAOB, CYP2D6, CYP3A4, MAOA, CYP2E1, CYP2C9, CYP2A6, ABCB1
